Rasamsonia emersonii: curated Gene Ontology annotations
Source: UniProt-GOA
Evidence codes: EXP inferred from experiment; IDA direct assay; ISS sequence or structural similarity

nitrogen utilization (biological process, GO:0019740)
- DAO1 (D-amino-acid oxidase): involved in, ISS

obsolete D-amino acid metabolic process (biological process, GO:0046416)
- DAO1: involved in, IDA PMID:31420577; involved in, IDA PMID:33135670

peroxisomal matrix (cellular component, GO:0005782)
- DAO1: located in, ISS

D-amino-acid oxidase activity (molecular function, GO:0003884)
- DAO1: enables, IDA PMID:31420577

D-glutamate oxidase activity (molecular function, GO:0047821)
- DAO1: enables, EXP PMID:31420577

FAD binding (molecular function, GO:0071949)
- DAO1: enables, IDA PMID:33135670; enables, IDA PMID:31420577

glycine oxidase activity (molecular function, GO:0043799)
- DAO1: enables, EXP PMID:31420577
